Organism: Homo sapiens
Source: miEAA, NPInter precursor

microRNAs (2):
hsa-mir-107, hsa-mir-98

microRNA set: RP11-263K19.4
